Organism: Homo sapiens
Source: Probes & Drugs

Targets (8):
- CCNA1 (cyclin A1): cellular pActivity 7.96
- CDK7 (cyclin dependent kinase 7): biochemical pActivity 7.0
- MNAT1 (MNAT1 component of CDK activating kinase): biochemical pActivity 7.0
- CCNT1 (cyclin T1): biochemical pActivity 8.75
- CDK13 (cyclin dependent kinase 13): covalent
- CDK2 (cyclin dependent kinase 2): biochemical pActivity 7.96
- CDK9 (cyclin dependent kinase 9): biochemical pActivity 8.75
- CCNH (cyclin H): biochemical pActivity 7.0

Compound: PD170074
